# L-aspartate transmembrane transport

Organism: Gallus gallus
Source: Gene Ontology annotations
Aspect: biological process
Evidence codes: IBA biological aspect of ancestor; IEA electronic annotation

The directed movement of L-aspartate across a membrane by means of some agent such as a transporter or a pore.

Genes annotated directly (4):
- SLC25A22 (solute carrier family 25 member 22): involved in, IEA
- SLC1A1 (solute carrier family 1 member 1): involved in, IEA
- SLC1A2 (solute carrier family 1 member 2): involved in, IBA
- SLC25A12 (solute carrier family 25 member 12): involved in, IEA

Further genes annotated to more specific terms (2):
SLC1A3, SLC1A4

Identifier: GO:0070778
Parent terms: is a aspartate transmembrane transport; is a L-alpha-amino acid transmembrane transport
Child terms with annotated genes: L-aspartate import across plasma membrane (4)
